Organism: Homo sapiens
Source: Harmonizome dataset CCLE Cell Line Gene Expression Profiles
Set type: cell line
Association: gene-cell line associations by differential expression of gene across cell lines
Measurement: gene expression by microarray

High expression (299):
OR6W1P, IPO4, GALNTL5, ASPG, NGDN, LRFN4, SURF2, MRPL3, PRMT5, PELP1, MRPL12, ADAM20, SLC7A6OS, PCDHB1, DBR1, MRPL47, KRTAP4-2, RCE1, NIP7, RFC4, TSR1, ACTRT3, ACTL6A, UMPS, KRT6C,
MIX23, TUBBP5, MRPL11, GTF3C4, EIF4G1, ABCF3, NOP9, RPAP1, TAS2R38, TIMM22, CPSF2, LINC00208, TBCCD1, C20orf202, PIK3R4, BRDT, KDM2A, HAUS2, ALG3, DHX36, OR8B8, KARS1, RAD9A, ZNF326, PDCD10,
EIF2B5, KRTAP8-1, WDR5, TTC14, OR1D2, TCOF1, PHC3, NRG1, MRPL52, WDR77, LOC100506122, OXA1L, TMEM41A, RTP3, TREML1, POLR2H, CPT1A, RPUSD1, CLUH, LOC100505918, GPR78, CYP3A4, CDIN1, UTP4, TIMM9,
USP10, KLHL11, TPRG1, ASTE1, TCHH, ENDOV, BRMS1, SLC7A8, AP4S1, PPP6R3, OXGR1, CHD8, KTN1, LARGE2, KRT79, KLC2, FZD1, THAP11, FLJ39080, RPL13AP17, RNF26, TYW3, PTHLH, TUBGCP4, ZNF639,
AJUBA, IGHMBP2, CCDC91, OR1F2P, PLXNA1, NPM1, MRPS22, TMEM69, RYR1, RPS6KB2, CHAC2, SLC27A4, INHBC, RBM23, KNSTRN, ZNF556, SESN3, KRT14, SEBOX, MRPS2, KPNA1, DPP3, DTD2, COA6, ENTR1,
ESRG, NTMT1, CNBD2, CDC42BPG, IGF2BP2, RUVBL1, STK24, CRYBA1, MRPL21, CCDC86, SART1, RABEPK, HPDL, UBE2NL, MRPS17, TUBA4B, TSHB, LOC388882, ZNF174, GEMIN4, ZMYND19, TRAV8-1, TMTC3, RHO, PRSS21,
MTHFD1, FGF4, RNF7, KIRREL3-AS3, PPAN, CATSPERZ, NUP37, CFAP57, TIMM8A, EIF5, HSP90AA1, MYNN, MED27, NAF1, PARL, MRPL50, PIGH, ZFP42, CCDC59, OXLD1, ZNHIT2, TRAV8-6, CEBPZ, NOPCHAP1, SUPT3H,
NDUFS8, DUOXA1, STIL, RIOX1, SPRR4, ADH7, DMWD, SNHG7, ATP1B3, TRIM40, GCLC, UBN1, DVL3, EXOSC2, RBM4, EIF1AD, MFN1, STKLD1, CNIH1, KMT5B, SRPRB, PPFIA1, NMRAL2P, AURKB, WDR3,
GSTP1, BRIX1, CIZ1, TIMM29, CSTF2, RSRC1, ZFP64, TMC2, OR10J1, MRPL32, HSPA1A, LRRC52, LOC100507156, WDR43, NOP2, MPLKIP, MRPL41, U2SURP, KRTDAP, DOLPP1, LOC100134368, EBNA1BP2, TEX101, PSMD2, CLEC2L,
CD300LB, RBM27, STPG2, AUP1, OR1J2, CCDC137, TNK1, GJB4, NDUFB5, LINC00410, GLYAT, FOXE1, GTF2E1, POLR3B, NXN, PRPF8, CFAP251, UBAC2-AS1, PAPOLA, LYSET, PPP1CA, C11orf24, LINC00523, APOBEC4, REXO1,
PALS2, KRTAP13-1, LOC283194, NECTIN1, LMNTD1, DDX56, ACAP2, TP63, RPPH1, NLE1, ASB16, LINC02875, RNASEH2C, MRPS30, STEAP1B, CCDC8, OSBPL11, CHORDC1, CFAP157, GH1, FAF2, TMEM79, MRPL19, PRMT5-AS1, PRG3,
G2E3, BORA, H4C6, GBP6, CLPS, NOL7, DPH7, GEMIN5, RFX2, LTO1, KCTD1, ALG12, FADD, DCUN1D1, PNO1, CCT6A, TTC5, BTBD7, KRT9, DNAJC2, PIGW, PAX4, SPMIP3, ZAR1

Low expression (126):
PAAF1, RAB5B, SLC35A5, VPS13C, D2HGDH, BTBD1, PAN2, RNF10, KIAA0319L, PNPLA8, TMBIM4, CCNG2, KANSL3, EXOC4, FAM149B1, C5orf34, HMGCL, CCNI, CLHC1, DNASE1L1, COG5, HAGH, MTIF3, DCP1B, STX12,
TM9SF4, INSIG1, PAFAH2, PAPSS1, CKLF, USP22, TMEM187, ARL6IP4, VPS28, BCKDHA, ZNF529, RAB11A, DCAKD, BCDIN3D, PHF20, PNRC1, BCKDHB, AKAP11, TBC1D15, ZNF75D, TMEM219, CLIC4, CIRSR, RWDD2A, MMD,
LINC00339, ARPC5, MFSD11, ZSWIM7, RNF146, SVIP, NDUFA1, CDK5RAP3, ECI2, GCC2, INSIG2, ZNF83, IKBKB, HBP1, TRMT11, NDUFA7, GEMIN8, ZNF624, CDK19, CFLAR, IMMP2L, NEUROG1, COX5B, ZMYM6, CHMP2A,
CCDC83, DPYSL2, CZIB, ZNF430, IDH3G, LINC00342, MAGED2, SREBF2, SSR4, PLEKHA3, LANCL1, WHR1, SLC14A1, CBX3P2, DNAJB9, WDR13, S100PBP, CUL4B, GNB1, TOLLIP, ZNF708, STT3A, LOC100288152, WDR45, DET1,
STK36, PMVK, ZNF442, ZNF25, TCTA, ZNF611, PMS1, ARMCX3, TRNAU1AP, PDCD4, CASD1, C1GALT1C1, DAZAP2, SPATA7, CPEB4, FAM50A, PRDX5, SERGEF, KDM6A, ZNF250, PCNP, CAPZA2, TMEM245, XG, BBIP1,
UFC1

Set: KYSE180
disease: carcinoma, squamous cell (Cell Line Ontology, CLO_0007130)
